# GO0070509 calcium ion import

Organism: Homo sapiens
Source: miEAA, miRWalk GO mature

microRNAs (11):
- hsa-mir-31
- hsa-miR-193b-3p
- hsa-miR-26b-5p
- hsa-miR-615-3p
- hsa-miR-16-5p
- hsa-miR-135b-5p
- hsa-miR-31-5p
- hsa-miR-155-5p
- hsa-let-7b-5p
- hsa-miR-335-5p
- hsa-miR-877-5p
